Compound: CKI-7
Species: Homo sapiens
Database: Probes & Drugs

Targets (6):
- CSNK1A1 (casein kinase 1 alpha 1): biochemical pActivity 5.0
- CSNK1D (casein kinase 1 delta): biochemical pActivity 5.0
- CSNK1E (casein kinase 1 epsilon): biochemical pActivity 5.02
- CSNK1G1 (casein kinase 1 gamma 1): biochemical pActivity 5.02
- CSNK1G2 (casein kinase 1 gamma 2): biochemical pActivity 5.02
- CSNK2A1 (casein kinase 2 alpha 1): biochemical pActivity 4.05
